# CD20 associated genes

Organism: Homo sapiens
Source: Enrichr library Enrichr Users Contributed Lists 2020
Set type: gene lists contributed by users
Resource: https://maayanlab.cloud/Enrichr

Genes (369):
RAB3GAP2, RASGRP3, DHFR2, MATR3, MBD4, NUBP1, EIF2B1, CAPRIN1, CEP57, LYPLA1, ALOX5AP, API5, DNAJC10, RAB4A, TMEM243, SH3BGRL, RAB21, SEL1L3, UBE2N, EIF3F, KRR1, NAP1L1, COPA, DCK, GLRX3,
CD22, SASH3, NET1, ITSN2, MARCKSL1, RAB30, PLEK, ATG12, EIF2S3, XRCC4, ELL3, PPP2CA, BIRC3, SNAPC1, PAX5, FDFT1, IGF2BP3, LYRM4, GABPA, RABGAP1L, ST13P4, DHX9, HOXA1, HSPH1, INPP5D,
MRPS27, IGBP1, ELOVL5, NLK, E2F5, RPL15, RGS13, MFN1, RPL5, ETS1, BTF3, ST13P5, SNAP23, MSH2, MCTS1, ACTR2, HTR3A, MALT1, CD83, RPS6, MAP3K7, GGA2, WEE1, POLR2J2, LY75,
CDV3, MTF2, BCL7A, RBMX, GATM, SHCBP1, CDK13, RPS7, RIOK3, RAC2, MED6, EHD3, RABEP1, ST13, DOCK2, CELF1, TIMM23, SNX2, GMDS, KIF18A, ARHGEF7, SETD2, UVRAG, RPL19, RB1,
SYK, CLIC4, SKAP2, STAP1, PEX11B, SCAF11, CXCR5, HMGN1, RPS5, ALG13, RPL11, MAP3K1, EIF4B, STX7, NAA38, PSME3, ARPC4, FAM20B, EPS15, GSPT2, RRAS2, ESR2, ARPC2, SETX, ZBTB1,
SNX11, GCNT2, PTPRCAP, RNGTT, FKBP15, MAGOH, BCL11A, TERF2, EAF2, POU2AF1, IRF8, NPM1, ARMC1, POT1, SYPL1, CLINT1, NPAT, DHFR, BTK, SPIB, PPP1R7, RPA1, ECD, GNB5, CAPN7,
CCT2, CD53, RPL6, MIOS, CDK1, YAF2, HSPA4, MEF2C, NXT2, LMO2, ZFR, BUB3, SYNGR2, GIT2, GRHPR, MSH3, HHEX, FNBP1, YWHAZ, TPD52, ITPR1, CD52, CYFIP2, BRIP1, PRKD3,
MAPK1, RHOQ, RPL29, SET, RAB8B, PPP1CA, PAPOLA, HS2ST1, TBCC, PKIG, CDK2AP2, DIMT1, PSMD6, ZNF207, PSIP1, ATP2B1, G3BP1, EZR, IKZF1, UBE2J1, MDFIC, PRPS1, PRKAB1, IGBP1C, MRS2,
ARPC5, PRIM2, FNTA, BLNK, MBNL1, SS18, OSBPL10, RBBP4, TIMM23B, AIM2, NMD3, PRDM2, WAC, ABCB7, PTBP3, LNPEP, OGG1, SEC23IP, CCNE2, EEF1B2, REL, EXOC5, PRKRA, HSPD1, RRM1,
COMMD10, LPXN, CDC5L, LY75-CD302, RANBP2, NSA2, TMEM123, PLEKHF2, RASSF2, SETSIP, DGUOK, UBE2NL, RPL10A, LCP1, PDK3, EIF3E, MAPK1IP1L, TCEA1, DIAPH1, ROCK1, GPR18, CUL3, USP34, PLCG2, GTF2I,
CD72, CCDC6, HLA-DOB, TFEB, BCL6, RPS8, RAB5A, METAP2, SRSF3, MDH1, TMEM230, PRPSAP2, ARPC3, UBE2D2, RPS19, CD37, RPL35A, CORO1A, RFTN1, SS18L2, PTPN18, LAPTM5, CD180, LYN, FLI1,
CD79A, CUL4B, DLD, ABI1, BCL2A1, SNAPC3, BLK, EIF2S3B, UGCG, CD19, TAF7, RAD21, MSH6, RPAP3, AGGF1, BTG2, PABPC1, RBM12, PAWR, SDHC, TOX, HLA-DMB, NCOA3, IDE, SNX5,
MED28, DAAM1, CNOT8, SLC7A6, SORL1, DMXL1, PMS2, BANK1, USP12, SUMO2, ARID4B, IKZF3, ACTR3, MAP4K2, LYRM1, CPNE3, PEA15, ZBTB14, HDAC1, CCNG2, AFTPH, CD40, USP6NL, PTPRC, CNR2,
RAB14, SRSF1, ZBTB5, ANAPC5, RGS10, POLD4, TMEM131, EIF3H, UBE2G1, CD79B, POLR2J, PHTF2, MRPL39, CREB1, PABPC3, ST6GAL1, NUP88, RFC3, TBC1D22A, LAT2, CTPS2, SRSF10, NUDT21, LANCL1, QPCT,
SGPP1, MOB1A, TTPAL, LAMTOR5, LYL1, GDI2, FXR1, BASP1, POLR2J3, SWAP70, HMGB1, VPREB3, UBE2A, PARP1, TXLNG, NUSAP1, FADS3, RHOH, SC5D
